Organism: Caenorhabditis elegans
Source: WormBase phenotype annotations

Genes whose perturbation gives this phenotype (10):
- mei-1 (Meiotic spindle formation protein mei-1): (RNAi) WBPaper00041265
- unc-29 (Acetylcholine receptor subunit beta-type unc-29): (allele) WBPaper00041265
- unc-82 (Protein kinase domain-containing protein): (allele) WBPaper00035423; (allele) WB:WBVar00143842; (RNAi) WBPaper00035423
- daf-2 (Insulin-like receptor subunit beta;Protein kinase domain-containing protein;receptor protein-tyrosine kinase): (RNAi) WBPaper00062077
- cul-3 (Cullin family profile domain-containing protein;Cullin neddylation domain-containing protein;Cullin-3): (RNAi) WBPaper00041265
- unc-45 (UNC-45/Cro1/She4 central domain-containing protein): (allele) WB:WBVar00143087
- unc-54 (Myosin-4): (allele) WB:WBVar00143024
- mel-26 (Protein maternal effect lethal 26;Protein roadkill): (allele) WBPaper00041265; (RNAi) WBPaper00041265
- unc-89 (Muscle M-line assembly protein unc-89): (allele) WBPaper00041265
- unc-15 (Paramyosin): (allele) WBPaper00027179

Further genes annotated to more specific terms (148):
act-1, act-2, act-3, aman-1, asps-1, atg-16.2, bltp-3B, bre-1, C05D9.3, C10E2.2, C27H6.9, C29F5.8, C33D9.13, C43E11.9, C50F2.4, C53B4.3, cdc-6, chp-1, clc-3, cpna-1, crml-1, cuc-1, cutc-1, cysl-1, D1007.4,
D2030.3, dgk-2, dim-1, ebax-1, eftu-2, ehbp-1, elt-6, emb-9, erm-1, F20D12.7, F20D6.10, F22B5.10, F32B5.7, F32F2.4, F42C5.9, F46F11.1, F47F2.1, F48E3.9, F52A8.1, fat-3, fbxa-114, fbxl-1, glb-10, glb-18, gst-12,
gst-40, haf-2, hgo-1, his-37, hlh-1, hpo-28, inso-1, inx-15, K05F1.13, K05F1.14, K11D9.5, kin-10, lect-2, lgg-3, lim-9, lmn-1, lron-12, mbd-2, mdh-2, mir-356.1, mir-356.2, mon-2, mpst-1, mtm-3, mup-4,
myo-3, ndus-8, nhr-40, nmy-2, nobh-1, nsf-1, nssp-4, nstp-10, pat-11, pat-2, pat-3, pat-4, pat-6, pcbd-1, pigo-1, pmk-3, pqn-59, prmt-1, pyk-2, R02F2.7, R119.3, rab-8, rbm-26, rbm-34, repo-1,
rha-2, rho-1, ric-7, rmd-2, sca-1, scc-2, sdz-4, sec-24.2, slc-5A12, sma-1, smn-1, sod-1, sur-2, swsn-7, T09A5.5, T10B11.6, T10B11.8, T14A8.2, T25G3.3, T27E9.2, tbce-1, tnt-3, tomm-7, tpi-1, tre-1,
trpp-11, ttll-12, ttr-35, ttr-36, ufbp-1, uig-1, unc-112, unc-23, unc-52, unc-94, unc-95, vab-10, vps-11, vps-32.1, W04A8.4, W04C9.4, Y105C5A.1268, ZC395.4, ZC487.1, ZK1236.12, ZK593.11, ztf-17, ztf-8

Phenotype: body wall muscle thick filament variant
Animals exhibit variations in the form, structure or composition of a robust elongated cytoplasmic filament composed principally of myosin protein compared to control animals. In C. elegans, thick filaments also contain paramyosin and twitchin (Wormatlas).
Identifier: WBPhenotype:0000782
Parent terms: is a body wall muscle sarcomere morphology variant
Child terms with annotated genes: body wall muscle myosin organization defective (151)
